Organism: Homo sapiens
Source: Harmonizome dataset GO Biological Process Annotations 2025
Set type: biological process
Association: gene-biological process associations from curated gene annotations
Measurement: association by literature curation

Genes (28):
- AURKA (aurora kinase A)
- BNIP3 (BCL2 interacting protein 3)
- C11orf65 (chromosome 11 open reading frame 65)
- CYRIB (CYFIP related Rac1 interactor B)
- DCN (decorin)
- DDHD1 (DDHD domain containing 1)
- DNM1L (dynamin 1L)
- INF2 (inverted formin 2)
- IRGM (immunity related GTPase M)
- KDR (kinase insert domain receptor)
- LRRK2 (leucine rich repeat kinase 2)
- MAPT (microtubule associated protein tau)
- MARCHF5 (membrane associated ring-CH-type finger 5)
- MCU (mitochondrial calcium uniporter)
- MFF (mitochondrial fission factor)
- MIEF2 (mitochondrial elongation factor 2)
- MIURF (mitochondrial elongation factor 1 upstream open reading frame)
- MUL1 (mitochondrial E3 ubiquitin protein ligase 1)
- MYO19 (myosin XIX)
- PGAM5 (PGAM family member 5, mitochondrial serine/threonine protein phosphatase)
- PINK1 (PTEN induced kinase 1)
- PPARG (peroxisome proliferator activated receptor gamma)
- PRKN (parkin RBR E3 ubiquitin protein ligase)
- RALA (RAS like proto-oncogene A)
- REPS1 (RALBP1 associated Eps domain containing 1)
- SPIRE1 (spire type actin nucleation factor 1)
- STAT2 (signal transducer and activator of transcription 2)
- VPS35 (VPS35 retromer complex component)

Set: regulation of mitochondrial fission
Any process that modulates the rate, frequency or extent of mitochondrial fission. Mitochondrial fission is the division of a mitochondrion within a cell to form two or more separate mitochondrial compartments. (Gene Ontology, GO_0090140)
Link: http://amigo.geneontology.org/amigo/term/GO:0090140
